Organism: Mus musculus
Source: Gene Ontology annotations
Aspect: biological process
Evidence codes: IMP mutant phenotype

Genes annotated directly (1):
- Lox (lysyl oxidase): acts upstream of or within, IMP PMID:28550176

Further genes annotated to more specific terms (4):
Hes1, Hey2, Sox4, Tgfb2

GO term: ascending aorta development
The progression of the ascending aorta over time, from its initial formation to the mature structure. The ascending aorta is the portion of the aorta in a two-pass circulatory system that lies between the heart and the arch of aorta. In a two-pass circulatory system blood passes twice through the heart to supply the body once.
Identifier: GO:0035905
Parent terms: is a animal gross anatomical part developmental process; part of aorta development
Child terms with annotated genes: ascending aorta morphogenesis (4)
